Disease: hydrolethalus syndrome 1
Species: Homo sapiens
Database: Rat Genome Database disease ontology annotations
Description: A hydrolethalus syndrome that has material basis in homozygous or compound heterozygous mutation in the HYLS1 gene on chromosome 11q24.2.
Identifier: DOID:0111355
Synonyms: HLS1; HYLS1-RELATED CONDITION
Parent terms: is a hydrolethalus syndrome
Evidence codes: EXP inferred from experiment; IAGP association of genotype and phenotype

Genes annotated directly (2):
- HYLS1 (HYLS1 centriolar and ciliogenesis associated): EXP from CTD; IAGP from OMIM
- KIF7 (kinesin family member 7): EXP from CTD
